# CD4+ T cell, Lymphoid tissue, Paediatric cancer

Organism: Homo sapiens
Source: CellMarker 2.0
Tissue: Lymphoid tissue
Condition: Paediatric cancer

Marker genes (6):
- B3GAT1 (beta-1,3-glucuronyltransferase 1): reported as CD57; experiment (PMID 33892407)
- CD160 (CD160 molecule): experiment (PMID 33892407)
- CD5 (CD5 molecule): experiment (PMID 33892407)
- CD69 (CD69 molecule): experiment (PMID 33892407)
- LAG3 (lymphocyte activating 3): experiment (PMID 33892407)
- TNFRSF4 (TNF receptor superfamily member 4): reported as OX40; experiment (PMID 33892407)

Cell Ontology: CL:0000624
Papers: Phase II and biomarker study of programmed cell death protein 7 inhibitor nivolumab and metronomic cyclophosphamide in paediatric relapsed/refractory solid tumours: Arm G of AcSé-ESMART, a trial of the European Innovative Therapies for Children With Cancer Consortium. European journal of cancer (Oxford, England : 1990) 2021 (PMID 33892407)
